Organism: Homo sapiens
Source: PathWhiz, Enrichment Map gene sets

Genes (20):
- COL1A1 (collagen type I alpha 1 chain)
- F10 (coagulation factor X)
- F11 (coagulation factor XI)
- F12 (coagulation factor XII)
- F13A1 (coagulation factor XIII A chain)
- F13B (coagulation factor XIII B chain)
- F2 (coagulation factor II, thrombin)
- F3 (coagulation factor III, tissue factor)
- F5 (coagulation factor V)
- F7 (coagulation factor VII)
- F8 (coagulation factor VIII)
- F9 (coagulation factor IX)
- FGA (fibrinogen alpha chain)
- FGB (fibrinogen beta chain)
- FGG (fibrinogen gamma chain)
- GGCX (gamma-glutamyl carboxylase)
- KLKB1 (kallikrein B1)
- PLAT (plasminogen activator, tissue type)
- PLG (plasminogen)
- VKORC1 (vitamin K epoxide reductase complex subunit 1)

Pathway: Anistreplase Action Pathway
Identifier: PW000303
